Gene set: KETAMINE HYDROCHLORIDE
Species: Homo sapiens
Database: Harmonizome dataset DGIdb Drug Targets 2026
Link: https://dgidb.org/results?searchType=drug&searchTerms=KETAMINE HYDROCHLORIDE
Set type: drug
Association: protein-drug associations by data aggregation and curation
Measurement: association by data aggregation

Genes (16):
UGT1A6, UGT1A5, UGT1A8, UGT1A3, UGT1A7, UGT1A10, UGT1A4, GRIN3B, UGT1A9, GRIN3A, GRIN2A, UGT1A1, GRIN1, GRIN2D, GRIN2C, GRIN2B
